Phenotype: delayed onset of protein localization to medial cortical node
Species: Schizosaccharomyces pombe
Database: PomBase single-locus phenotype annotations
Description: A cell phenotype observed in the vegetative growth phase of the life cycle in which the localization of a protein to the medial cortical nodes begins later than normal.
Identifier: FYPO:0007832
Synonyms: delayed onset of protein localisation to medial cortical node; delayed onset of protein localization to cortical medial dot; delayed onset of protein localization to medial cortical node during vegetative growth; delayed protein localization to medial cortical node
Parent terms: is a abnormal protein localization to medial cortical node

Genes whose perturbation gives this phenotype (1):
- mid1 (anillin-related medial ring protein Mid1): mid1delta (deletion, microscopy) PMID:33496728
